poly-purine tract binding (GO:0070717)
Saccharomyces cerevisiae, YeastEnrichr library GO Molecular Function 2018

Set type: genes annotated to a Gene Ontology molecular function

Genes (10):
- MIP6 (Mip6p)
- MTR4 (ATP-dependent RNA helicase MTR4)
- NAB2 (mRNA-binding protein NAB2)
- NPL3 (mRNA-binding protein NPL3)
- PAB1 (polyadenylate-binding protein)
- PAN3 (PAN-complex poly(A)-binding subunit PAN3)
- PES4 (Pes4p)
- RNP1 (Rnp1p)
- SGN1 (Sgn1p)
- TPA1 (oxidative DNA demethylase)
